# Rell1

Organism: Mus musculus
Source: miEAA, miRTarBase mature

microRNAs (3):
mmu-miR-122-5p, mmu-miR-129-5p, mmu-miR-450b-5p
